Organism: Mus musculus
Source: MSigDB 2026.2.Mm, Mammalian Phenotype Ontology

Members (42):
- Actl7b (actin-like 7b)
- Adgrg2 (adhesion G protein-coupled receptor G2)
- Adipor2 (adiponectin receptor 2)
- Ahr (aryl-hydrocarbon receptor)
- Ar (androgen receptor)
- Atat1 (alpha tubulin acetyltransferase 1)
- Bmyc (brain expressed myelocytomatosis oncogene)
- Ccdc157 (coiled-coil domain containing 157)
- Chst8 (carbohydrate sulfotransferase 8)
- Cip2a (cell proliferation regulating inhibitor of protein phosphatase 2A)
- Cst8 (cystatin 8 (cystatin-related epididymal spermatogenic))
- Cxcr2 (C-X-C motif chemokine receptor 2)
- Eno4 (enolase 4)
- Foxi1 (forkhead box I1)
- Fshr (follicle stimulating hormone receptor)
- Fyn (Fyn proto-oncogene, Src family tyrosine kinase)
- Ghr (growth hormone receptor)
- Gkap1 (G kinase anchoring protein 1)
- Gt(ROSA)26Sor (gene trap ROSA 26, Philippe Soriano)
- Hexb (hexosaminidase B)
- Hmga2 (high mobility group AT-hook 2)
- Hsd17b3 (hydroxysteroid (17-beta) dehydrogenase 3)
- Hsf2 (heat shock factor 2)
- Ids (iduronate 2-sulfatase)
- Kctd13 (potassium channel tetramerisation domain containing 13)
- Kiss1r (KISS1 receptor)
- Kit (Kit proto-oncogene receptor tyrosine kinase)
- Lgr4 (leucine-rich repeat-containing G protein-coupled receptor 4)
- Lhcgr (luteinizing hormone/choriogonadotropin receptor)
- Mark2 (MAP/microtubule affinity regulating kinase 2)
- Mlx (MAX-like protein X)
- Nfe2l2 (nuclear factor, erythroid derived 2, like 2)
- Nr0b2 (nuclear receptor subfamily 0, group B, member 2)
- Nr5a2 (nuclear receptor subfamily 5, group A, member 2)
- Psap (prosaposin)
- Qrich2 (glutamine rich 2)
- Rxfp1 (relaxin/insulin-like family peptide receptor 1)
- Slc22a5 (solute carrier family 22 (organic cation transporter), member 5)
- Sult1e1 (sulfotransferase family 1E, member 1)
- Tdrd12 (tudor domain containing 12)
- Upk1a (uroplakin 1A)
- Zmym3 (zinc finger, MYM-type 3)

Gene list: MP_ABNORMAL_EPIDIDYMIS_WEIGHT
anomaly in the average weight of the elongated structure connected to the posterior surface of the testis that transports, stores, and matures spermatozoa between testis and vas deferens
Exact source: MP:0004927
